GeneRIF Biological Term Annotations
Organism: Homo sapiens
Source: Harmonizome
Statements describing functions of genes distilled from biomedical publications

mir7645p: MIR764, STUB1
succinic: AKR7A2, ALDH4A1, ALDH5A1, GABBR1
set1a: BAG6, CTCFL, SETD1A
p0025: APOA1, MAP4K4, SHMT1, SPARC, TNFRSF4, TNFRSF9
ssx: SS18, SSX1, SSX2
pki: PRKACA, PRKAR1A, RGS13
mir1413p: LMNA, MIR141, ZMPSTE24
sterility: NOTCH1, RNASE6
  Inability to reproduce after a specified period of unprotected intercourse. Reproductive sterility is permanent infertility. (Experimental Factor Ontology, EFO_0000545)
assimilation: DHFR, GCG, CBLIF, SEPHS1, SEPHS2, SLC39A14
tut7: TENT2, TUT4, TUT7
intracortical: ATP13A2, GABBR1, GABRE, GRIN1, GRIN2B
vertebrae: COL10A1, LEP, RUNX2
papa1: GLI3, IGFBP2
lisinopril: ACE, MMP3, PRKCB
  A dipeptide that has formula C21H31N3O5. (Chemical Entities of Biological Interest Ontology, CHEBI_43755)
b561: CYB561, CYB561D2
trichorhinophalangeal: CSMD3, MIR221, MIR222, TRPS1
hydrocele: ATP2A1, ATP2B1, VEGFA
nitroprusside: ADIPOQ, NOS3, NPPB
  An iron coordination entity that has formula C5FeN6O. (Chemical Entities of Biological Interest Ontology, CHEBI_7596)
tio2: HSPA4, HSPA5
callus: BMP2, IFITM5, MMP12, MMP7
  Undifferentiated tissue that develops on or around an injured or cut plant surface or in tissue culture. (BRENDA Tissue and Enzyme Source Ontology, BTO_0001010)
bifid: FLNA, FREM1, GLI3, SRD5A2
snoring: CRP, NPPB
depolymerisation: EGF, SNAI1
somatization: AADAT, BDNF, HTR2A, IDO1, OXT
vinblastine: ABCB1, CCN1, IGF2BP1, ITGAV, ITGB3, PRKCA
wiskott: TBX21, WAS
mir3713: MIR371A, MIR512-1, MIR517A, MIR519A1
erythrokeratoderma: GJB3, GJB4, LORICRIN
mac25: IGFBP7, SOX9
s118: CYP19A1, ESR1, PIN1
